Microglia / Perivascular Macrophage CL0000881
Homo sapiens, Enrichr library Azimuth Cell Types 2021

Set type: marker genes of a cell type
Resource: https://azimuth.hubmapconsortium.org/

Genes (10):
BLNK P2RY12 PTPRC CX3CR1 FYB1 APBB1IP CSF1R SLCO2B1 DOCK8 TBXAS1
